Serotonin Neurotransmitter Release Cycle
Homo sapiens, Harmonizome dataset Reactome Pathways

Link: http://www.reactome.org/PathwayBrowser/#/R-HSA-181429
Set type: pathway
Association: protein-pathway associations from curated pathways
Measurement: association by literature curation

Genes (18):
CPLX1, PPFIA1, PPFIA2, PPFIA3, PPFIA4, RAB3A, RIMS1, SLC18A2, SNAP25, STX1A, STXBP1, SYN1, SYN2, SYN3, SYT1, TSPOAP1, UNC13B, VAMP2
